Apoptosis drivers, FerrDb: gene and evidence
Organism: Homo sapiens
Each line gives the evidence, then the gene.

GOBP: positive regulation of apoptotic process [FAS promotes Apoptosis; go] -> FAS
GOBP: positive regulation of apoptotic process [HTT promotes Apoptosis; go] -> HTT
GOBP: positive regulation of apoptotic process [BARD1 promotes Apoptosis; go] -> BARD1
GOBP: positive regulation of apoptotic process [DNAJA1 promotes Apoptosis; go] -> DNAJA1
GOBP: positive regulation of apoptotic process [BAG1 promotes Apoptosis; go] -> BAG1
GOBP: positive regulation of apoptotic process [NCK1 promotes Apoptosis; go] -> NCK1
GOBP: positive regulation of apoptotic process [APC promotes Apoptosis; go] -> APC
GOBP: positive regulation of apoptotic process [RARG promotes Apoptosis; go] -> RARG
GOBP: positive regulation of apoptotic process [ITGA4 promotes Apoptosis; go] -> ITGA4
GOBP: positive regulation of apoptotic process [PHB1 promotes Apoptosis; go] -> PHB1
GOBP: positive regulation of apoptotic process [PHLDA3 promotes Apoptosis; go] -> PHLDA3
GOBP: positive regulation of apoptotic process [TRADD promotes Apoptosis; go] -> TRADD
GOBP: positive regulation of apoptotic process [NKX3-1 promotes Apoptosis; go] -> NKX3-1
GOBP: positive regulation of apoptotic process [NOX1 promotes Apoptosis; go] -> NOX1
GOBP: positive regulation of apoptotic process [CTNNB1 promotes Apoptosis; go] -> CTNNB1
GOBP: positive regulation of apoptotic process [CTNNA1 promotes Apoptosis; go] -> CTNNA1
GOBP: positive regulation of apoptotic process [MCL1 promotes Apoptosis; go] -> MCL1
GOBP: positive regulation of apoptotic process [BAX promotes Apoptosis; go] -> BAX
GOBP: positive regulation of apoptotic process [CCL5 promotes Apoptosis; go] -> CCL5
GOBP: positive regulation of apoptotic process [CCL2 promotes Apoptosis; go] -> CCL2
GOBP: positive regulation of apoptotic process [TSPO promotes Apoptosis; go] -> TSPO
GOBP: positive regulation of apoptotic process [ATG7 promotes Apoptosis; go] -> ATG7
GOBP: positive regulation of apoptotic process [IGFBP3 promotes Apoptosis; go] -> IGFBP3
GOBP: positive regulation of apoptotic process [PPARG promotes Apoptosis; go] -> PPARG
GOBP: positive regulation of apoptotic process [ZNF268 promotes Apoptosis; go] -> ZNF268
